# endoplasmic reticulum tubular network membrane

Organism: Macaca mulatta
Source: Gene Ontology annotations
Aspect: cellular component
Evidence codes: IEA electronic annotation

The membrane of the endoplasmic reticulum tubular network.

Genes annotated directly (5):
- ATL1 (atlastin GTPase 1): located in, IEA | is active in, IEA
- ATL2 (atlastin GTPase 2): located in, IEA | is active in, IEA
- ATL3 (atlastin GTPase 3): located in, IEA
- LNPK (lunapark, ER junction formation factor): located in, IEA
- RTN4 (reticulon 4): located in, IEA

Identifier: GO:0098826
Parent terms: is a endoplasmic reticulum membrane; part of endoplasmic reticulum tubular network
